triglyceride metabolic process
Mus musculus, Gene Ontology annotations

The chemical reactions and pathways involving triglyceride, any triester of glycerol. The three fatty acid residues may all be the same or differ in any permutation. Triglycerides are important components of plant oils, animal fats and animal plasma lipoproteins.

Identifier: GO:0006641
Synonyms: triacylglycerol metabolic process; triacylglycerol metabolism; triglyceride metabolism
Parent terms: is a acylglycerol metabolic process
Child terms with annotated genes: triglyceride mobilization (6); triglyceride biosynthetic process (27); triglyceride catabolic process (20); triglyceride acyl-chain remodeling (1)
Aspect: biological process
Evidence codes: IBA biological aspect of ancestor; IDA direct assay; IEA electronic annotation; IGI genetic interaction; IMP mutant phenotype; ISO sequence orthology; ISS sequence or structural similarity; NAS non-traceable author statement

Genes annotated directly (48):
- Blvra (biliverdin reductase A): acts upstream of or within, IMP (occurs in liver) PMID:34610553
- Lpl (lipoprotein lipase): involved in, IEA; ISO
- Lmf1 (lipase maturation factor 1): involved in, ISS; IEA; ISO
- Pcsk9 (proprotein convertase subtilisin/kexin type 9): acts upstream of or within, IDA (occurs in liver) PMID:17242417
- Apobr (apolipoprotein B receptor): acts upstream of or within, IDA PMID:12177162 | involved in, IBA
- Apof (apolipoprotein F): acts upstream of or within, IMP PMID:22363685
- Mecp2 (methyl CpG binding protein 2): acts upstream of or within, IMP PMID:30137367
- Lipc (lipase C, hepatic type): involved in, ISO
- Ptpn11 (protein tyrosine phosphatase, non-receptor type 11): acts upstream of or within, IMP PMID:15520383
- Mir423 (microRNA 423): acts upstream of or within, IDA PMID:28411267
- Gk (glycerol kinase): involved in, IBA
- Plaat3 (phospholipase A and acyltransferase 3): involved in, IMP PMID:19136964
- Gpx1 (glutathione peroxidase 1): acts upstream of or within, IMP (occurs in plasma) PMID:12117267
- Scd1 (stearoyl-Coenzyme A desaturase 1): involved in, IMP PMID:10899171
- Cat (catalase): acts upstream of or within, IMP PMID:5087482
- Apoc1 (apolipoprotein C-I): acts upstream of or within, IMP PMID:7848292 | involved in, IBA
- Sel1l (sel-1 suppressor of lin-12-like (C. elegans)): involved in, IMP PMID:25066055
- G6pc1 (glucose-6-phosphatase catalytic subunit 1): acts upstream of or within, IMP (occurs in plasma) PMID:10625614; IMP PMID:8640227
- Slc37a4 (solute carrier family 37 (glucose-6-phosphate transporter), member 4): acts upstream of or within, IMP (occurs in plasma) PMID:12925567; IMP (occurs in plasma) PMID:16891306
- Apoc3 (apolipoprotein C-III): acts upstream of or within, IMP (occurs in plasma) PMID:11590213; IMP (occurs in plasma) PMID:8089130 | involved in, ISO
- Slc22a4 (solute carrier family 22 (organic cation transporter), member 4): acts upstream of or within, IGI with UniProtKB:Q9H015 PMID:10655497
- Tnxb (tenascin XB): acts upstream of or within, IMP PMID:15298681
- Gpat4 (glycerol-3-phosphate acyltransferase 4): acts upstream of or within, IMP (occurs in skin) PMID:16436371; IMP (occurs in mammary gland) PMID:16449762
- Dbi (diazepam binding inhibitor): acts upstream of or within, IMP (occurs in coat hair follicle) PMID:16902415
- Cyp2e1 (cytochrome P450, family 2, subfamily e, polypeptide 1): involved in, ISO
- Angptl3 (angiopoietin-like 3): involved in, NAS PMID:12097324
- Gpr82 (G protein-coupled receptor 82): acts upstream of or within, IMP PMID:22216272
- Gk2 (glycerol kinase 2): involved in, IBA
- Cav3 (caveolin 3): acts upstream of or within, IMP (occurs in skeletal muscle tissue) PMID:15314230
- Cd36 (CD36 molecule): involved in, ISO
- Gk5 (glycerol kinase 5): involved in, IBA
- Arv1 (ARV1 homolog, fatty acid homeostasis modulator): acts upstream of or within, IMP (occurs in blood) PMID:29491146
- Fabp1 (fatty acid binding protein 1, liver): acts upstream of or within, IMP (occurs in liver) PMID:12670956; IMP (occurs in liver) PMID:14516204; IMP (occurs in liver) PMID:14534295; IMP (occurs in hepatocyte) PMID:15155724; 6 more
- Scp2 (sterol carrier protein 2, liver): acts upstream of or within, IMP (occurs in serum) PMID:26116377
- Mttp (microsomal triglyceride transfer protein): acts upstream of or within, IDA PMID:12072432; IGI with Fabp1 (occurs in liver) PMID:38417694
- Insig1 (insulin induced gene 1): acts upstream of or within, IGI with Insig2 PMID:16100574
- Apobec1 (apolipoprotein B mRNA editing enzyme, catalytic polypeptide 1): acts upstream of or within, IGI with Apoe PMID:9240444
- Cav1 (caveolin 1, caveolae protein): acts upstream of or within, IMP PMID:11884617
- Nkx2-3 (NK2 homeobox 3): acts upstream of or within, IMP (occurs in serum) PMID:10926756
- Apol6 (apolipoprotein L 6): acts upstream of or within, IDA (occurs in lipid droplet) PMID:38167864; IMP (occurs in lipid droplet) PMID:38167864
- Apoa5 (apolipoprotein A-V): acts upstream of or within, IMP (occurs in plasma) PMID:16166565 | involved in, IEA; ISO
- Gpam (glycerol-3-phosphate acyltransferase, mitochondrial): acts upstream of or within, IMP (occurs in liver) PMID:15878874; IMP (occurs in hepatocyte; occurs in liver) PMID:16935266; IMP (occurs in plasma) PMID:18522808
- Cpt1a (carnitine palmitoyltransferase 1a, liver): involved in, ISO; IEA
- Insig2 (insulin induced gene 2): acts upstream of or within, IGI with Insig1 PMID:16100574
- Apoe (apolipoprotein E): involved in, IEA; ISO
- Lipa (lipase A, lysosomal acid type): acts upstream of or within, IMP PMID:30639734
- Fitm2 (fat storage-inducing transmembrane protein 2): involved in, IMP PMID:18160536
- Gpr146 (G protein-coupled receptor 146): acts upstream of or within, IMP PMID:31778654

Further genes annotated to more specific terms (38):
- Tmem68 (transmembrane protein 68)
- Pnlip (pancreatic lipase)
- Agpat2 (1-acylglycerol-3-phosphate O-acyltransferase 2)
- Ddhd2 (DDHD domain containing 2)
- Gpat3 (glycerol-3-phosphate acyltransferase 3)
- Dgat1 (diacylglycerol O-acyltransferase 1)
- Kat5 (K(lysine) acetyltransferase 5)
- Sirt1 (sirtuin 1)
- Cps1 (carbamoyl-phosphate synthetase 1)
- Fabp2 (fatty acid binding protein 2, intestinal)
- Plb1 (phospholipase B1)
- Lpin3 (lipin 3)
- Acsl1 (acyl-CoA synthetase long-chain family member 1)
- Lpin1 (lipin 1)
- Mgll (monoglyceride lipase)
- Lpgat1 (lysophosphatidylglycerol acyltransferase 1)
- Acsl6 (acyl-CoA synthetase long-chain family member 6)
- Tmx1 (thioredoxin-related transmembrane protein 1)
- Agmo (alkylglycerol monooxygenase)
- Lipg (lipase G, endothelial type)
- Pnpla2 (patatin-like phospholipase domain containing 2)
- Dgat2 (diacylglycerol O-acyltransferase 2)
- Mogat1 (monoacylglycerol O-acyltransferase 1)
- Lipe (lipase E, hormone sensitive type)
- Pnliprp1 (pancreatic lipase related protein 1)
- Slc27a5 (solute carrier family 27 (fatty acid transporter), member 5)
- Apob (apolipoprotein B)
- Gpihbp1 (GPI-anchored HDL-binding protein 1)
- Pnpla5 (patatin-like phospholipase domain containing 5)
- Pnpla1 (patatin-like phospholipase domain containing 1)
- Lpin2 (lipin 2)
- Fabp4 (fatty acid binding protein 4, adipocyte)
- Il6st (interleukin 6 signal transducer)
- Acsl4 (acyl-CoA synthetase long-chain family member 4)
- Gpat2 (glycerol-3-phosphate acyltransferase 2, mitochondrial)
- Pnpla3 (patatin-like phospholipase domain containing 3)
- Mogat2 (monoacylglycerol O-acyltransferase 2)
- Pnliprp2 (pancreatic lipase-related protein 2)
